# acheiropody

Organism: Homo sapiens
Source: Alliance of Genome Resources disease annotations
Evidence codes: IAGP association of genotype and phenotype; IEA electronic annotation

An osteochondrodysplasia characterized by a lack of formation of the distal extremities has material basis in mutation in the LMBR1 gene.

Associated genes (1):
- LMBR1 (limb development membrane protein 1): implicated via orthology, IEA based on Lmbr1 (Mmu) | implicated, IAGP

Identifier: DOID:0050603
Synonyms: acheiropodia; ACHP; Brazilian type acheiropody; Horn-Kolb syndrome
Parent terms: is a autosomal recessive disease; is a osteochondrodysplasia; is a Congenital Foot Deformities; is a Congenital Hand Deformities
